Organism: Homo sapiens
Source: Harmonizome dataset HMDB Metabolites of Enzymes
Set type: metabolite
Association: protein-metabolite associations by manual literature curation
Measurement: association by literature curation

Genes (34):
APOA1, APOA4, APOA5, APOB, APOC3, APOE, CD36, CEL, CES1, CETP, CPT1A, CPT1B, CPT2, DGAT1, DGAT2, LIPA, LIPC, LIPE, LIPF, LIPG, LPL, MGLL, MOGAT1, MOGAT2, MOGAT3,
MTTP, P4HB, PLB1, PNLIP, PNLIPRP1, PNLIPRP2, PNPLA3, PNPLA4, SLC27A1

Gene set: TG(20:4(5Z,8Z,11Z,14Z)/22:5(7Z,10Z,13Z,16Z,19Z)/22:5(4Z,7Z,10Z,13Z,16Z))
Link: http://www.hmdb.ca/metabolites/HMDB54312
